Organism: Schizosaccharomyces pombe
Source: PomBase single-locus phenotype annotations

Genes whose perturbation gives this phenotype (1):
- rif1 (telomere length regulator Rif1): rif1delta (deletion, Chromatin immunoprecipitation experiment) PMID:22279046

Phenotype: delayed onset of protein localization to chromatin at early replication origin
A cell phenotype observed in the vegetative growth phase of the life cycle in which the localization of a protein to chromatin at early replication origins (i.e. origins that normally fire early in S phase) begins later than normal.
Identifier: FYPO:0007236
Synonyms: delayed onset of protein localisation to chromatin at early replication origin; delayed onset of protein localization to chromatin at early origin; delayed onset of protein localization to chromatin at early replication origins during vegetative growth; delayed protein localization to chromatin at early replication origin
Parent terms: is a delayed onset of protein localization to chromatin at replication origin
